NTPCR (Homo sapiens): relations recorded in MSigDB transcription factor motif sets

NTPCR has its expression controlled by MAFG; NFE2L1; ZEB1.